Dabrafenib
Homo sapiens, DSigDB

Evidence: kinase inhibitor profiling, FDA panel

Targets (125):
- TEK (TEK receptor tyrosine kinase): 2.2% of control activity at 10uM
- CDK7 (cyclin dependent kinase 7): 3.4% of control activity at 10uM
- CDK4 (cyclin dependent kinase 4): 0.3% of control activity at 10uM
- NLK (nemo like kinase): 15.0% of control activity at 10uM
- RPS6KA1 (ribosomal protein S6 kinase A1): 1.6% of control activity at 10uM
- PLK4 (polo like kinase 4): 0.0% of control activity at 10uM
- EPHA1 (EPH receptor A1): 13.0% of control activity at 10uM
- NEK1 (NIMA related kinase 1): 14.0% of control activity at 10uM
- MAP3K10 (mitogen-activated protein kinase kinase kinase 10): 9.6% of control activity at 10uM
- PAK3 (p21 (RAC1) activated kinase 3): 3.0% of control activity at 10uM
- SRMS (src-related kinase lacking C-terminal regulatory tyrosine and N-terminal myristylation sites): 0.0% of control activity at 10uM
- RAF1 (Raf-1 proto-oncogene, serine/threonine kinase): 0.0% of control activity at 10uM
- STK10 (serine/threonine kinase 10): 0.2% of control activity at 10uM
- LYN (LYN proto-oncogene, Src family tyrosine kinase): 6.7% of control activity at 10uM
- BRSK1 (BR serine/threonine kinase 1): 7.2% of control activity at 10uM
- BRAF (B-Raf proto-oncogene, serine/threonine kinase): 0.0% of control activity at 10uM; 0.1% of control activity at 10uM
- NEK9 (NIMA related kinase 9): 3.2% of control activity at 10uM
- SIK1 (salt inducible kinase 1): 0.7% of control activity at 10uM
- ITK (IL2 inducible T cell kinase): 4.8% of control activity at 10uM
- EPHA3 (EPH receptor A3): 6.0% of control activity at 10uM
- ERBB2 (erb-b2 receptor tyrosine kinase 2): 6.0% of control activity at 10uM
- CLK3 (CDC like kinase 3): 15.0% of control activity at 10uM
- PAK5 (p21 (RAC1) activated kinase 5): 5.8% of control activity at 10uM
- CDK19 (cyclin dependent kinase 19): 0.6% of control activity at 10uM
- MAP3K20 (mitogen-activated protein kinase kinase kinase 20): 1.0% of control activity at 10uM
- JAK1 (Janus kinase 1): 0.3% of control activity at 10uM
- JAK3 (Janus kinase 3): 1.0% of control activity at 10uM
- HIPK1 (homeodomain interacting protein kinase 1): 1.0% of control activity at 10uM
- NEK2 (NIMA related kinase 2): 7.0% of control activity at 10uM
- EPHB6 (EPH receptor B6): 1.0% of control activity at 10uM
- LIMK1 (LIM domain kinase 1): 0.6% of control activity at 10uM
- FYN (FYN proto-oncogene, Src family tyrosine kinase): 10.0% of control activity at 10uM
- NEK6 (NIMA related kinase 6): 0.3% of control activity at 10uM
- BMPR2 (bone morphogenetic protein receptor type 2): 7.2% of control activity at 10uM
- DCLK2 (doublecortin like kinase 2): 1.6% of control activity at 10uM
- CDK17 (cyclin dependent kinase 17): 0.0% of control activity at 10uM
- ABL2 (ABL proto-oncogene 2, non-receptor tyrosine kinase): 9.3% of control activity at 10uM
- KIT (KIT proto-oncogene, receptor tyrosine kinase): 1.9% of control activity at 10uM; 8.4% of control activity at 10uM; 1.8% of control activity at 10uM; 4.2% of control activity at 10uM
- ABL1 (ABL proto-oncogene 1, non-receptor tyrosine kinase): 0.3% of control activity at 10uM; 14.0% of control activity at 10uM; 0.1% of control activity at 10uM; 7.7% of control activity at 10uM
- ULK3 (unc-51 like kinase 3): 0.6% of control activity at 10uM
- DCLK1 (doublecortin like kinase 1): 3.3% of control activity at 10uM
- RIPK2 (receptor interacting serine/threonine kinase 2): 2.6% of control activity at 10uM
- YES1 (YES proto-oncogene 1, Src family tyrosine kinase): 14.0% of control activity at 10uM
- PI4KB (phosphatidylinositol 4-kinase beta): 0.7% of control activity at 10uM
- EIF2AK4 (eukaryotic translation initiation factor 2 alpha kinase 4): 0.7% of control activity at 10uM
- CSK (C-terminal Src kinase): 0.1% of control activity at 10uM
- ULK1 (unc-51 like autophagy activating kinase 1): 10.0% of control activity at 10uM
- TESK1 (testis associated actin remodelling kinase 1): 0.0% of control activity at 10uM
- AXL (AXL receptor tyrosine kinase): 10.0% of control activity at 10uM
- BLK (BLK proto-oncogene, Src family tyrosine kinase): 3.0% of control activity at 10uM
- NEK7 (NIMA related kinase 7): 1.6% of control activity at 10uM
- TGFBR2 (transforming growth factor beta receptor 2): 4.0% of control activity at 10uM
- ACVR1 (activin A receptor type 1): 7.2% of control activity at 10uM
- PDGFRB (platelet derived growth factor receptor beta): 14.0% of control activity at 10uM
- MAP3K11 (mitogen-activated protein kinase kinase kinase 11): 11.0% of control activity at 10uM
- CDKL2 (cyclin dependent kinase like 2): 0.7% of control activity at 10uM
- HIPK3 (homeodomain interacting protein kinase 3): 1.6% of control activity at 10uM
- PRKD3 (protein kinase D3): 11.0% of control activity at 10uM
- TYK2 (tyrosine kinase 2): 2.4% of control activity at 10uM
- CDK15 (cyclin dependent kinase 15): 2.5% of control activity at 10uM
- STK36 (serine/threonine kinase 36): 0.4% of control activity at 10uM
- MAPK8 (mitogen-activated protein kinase 8): 6.1% of control activity at 10uM
- DCLK3 (doublecortin like kinase 3): 1.8% of control activity at 10uM
- PRKAA2 (protein kinase AMP-activated catalytic subunit alpha 2): 1.2% of control activity at 10uM
- BTK (Bruton tyrosine kinase): 13.0% of control activity at 10uM
- HIPK2 (homeodomain interacting protein kinase 2): 2.2% of control activity at 10uM
- ERBB3 (erb-b2 receptor tyrosine kinase 3): 0.3% of control activity at 10uM
- MAP2K5 (mitogen-activated protein kinase kinase 5): 0.3% of control activity at 10uM
- FGR (FGR proto-oncogene, Src family tyrosine kinase): 11.0% of control activity at 10uM
- PRKAA1 (protein kinase AMP-activated catalytic subunit alpha 1): 1.9% of control activity at 10uM
- MKNK2 (MAPK interacting serine/threonine kinase 2): 0.3% of control activity at 10uM
- BRSK2 (BR serine/threonine kinase 2): 5.8% of control activity at 10uM
- LCK (LCK proto-oncogene, Src family tyrosine kinase): 1.8% of control activity at 10uM
- CDK8 (cyclin dependent kinase 8): 3.2% of control activity at 10uM
- COQ8B (coenzyme Q8B): 0.0% of control activity at 10uM
- CDK18 (cyclin dependent kinase 18): 0.0% of control activity at 10uM
- EIF2AK1 (eukaryotic translation initiation factor 2 alpha kinase 1): 4.6% of control activity at 10uM
- CDK2 (cyclin dependent kinase 2): 0.4% of control activity at 10uM
- NTRK2 (neurotrophic receptor tyrosine kinase 2): 14.0% of control activity at 10uM
- BUB1 (BUB1 mitotic checkpoint serine/threonine kinase): 1.4% of control activity at 10uM
- ACVR1B (activin A receptor type 1B): 12.0% of control activity at 10uM
- CDK3 (cyclin dependent kinase 3): 0.2% of control activity at 10uM
- HCK (HCK proto-oncogene, Src family tyrosine kinase): 2.8% of control activity at 10uM
- PTK6 (protein tyrosine kinase 6): 1.1% of control activity at 10uM
- AURKB (aurora kinase B): 6.2% of control activity at 10uM
- CDK13 (cyclin dependent kinase 13): 3.1% of control activity at 10uM
- SRC (SRC proto-oncogene, non-receptor tyrosine kinase): 4.1% of control activity at 10uM
- MAP3K9 (mitogen-activated protein kinase kinase kinase 9): 12.0% of control activity at 10uM
- MELK (maternal embryonic leucine zipper kinase): 13.0% of control activity at 10uM
- CDK14 (cyclin dependent kinase 14): 4.6% of control activity at 10uM
- STK16 (serine/threonine kinase 16): 5.8% of control activity at 10uM
- CDKL5 (cyclin dependent kinase like 5): 0.3% of control activity at 10uM
- EGFR (epidermal growth factor receptor): 14.0% of control activity at 10uM
- HIPK4 (homeodomain interacting protein kinase 4): 5.1% of control activity at 10uM
- BMPR1B (bone morphogenetic protein receptor type 1B): 0.1% of control activity at 10uM
- COQ8A (coenzyme Q8A): 0.0% of control activity at 10uM
- SLC12A7 (solute carrier family 12 member 7): 4.5% of control activity at 10uM
- CDK16 (cyclin dependent kinase 16): 0.0% of control activity at 10uM
- CDK5 (cyclin dependent kinase 5): 2.8% of control activity at 10uM
- CAMK1 (calcium/calmodulin dependent protein kinase I): 8.6% of control activity at 10uM
- DDR1 (discoidin domain receptor tyrosine kinase 1): 4.0% of control activity at 10uM
- CSF1R (colony stimulating factor 1 receptor): 1.8% of control activity at 10uM
- GAK (cyclin G associated kinase): 1.6% of control activity at 10uM
- ULK2 (unc-51 like autophagy activating kinase 2): 1.6% of control activity at 10uM
- TGFBR1 (transforming growth factor beta receptor 1): 0.0% of control activity at 10uM
- STK25 (serine/threonine kinase 25): 10.0% of control activity at 10uM
- MAPK10 (mitogen-activated protein kinase 10): 11.0% of control activity at 10uM
- PIK3C2B (phosphatidylinositol-4-phosphate 3-kinase catalytic subunit type 2 beta): 0.1% of control activity at 10uM
- TNIK (TRAF2 and NCK interacting kinase): 10.0% of control activity at 10uM
- RPS6KB1 (ribosomal protein S6 kinase B1): 8.4% of control activity at 10uM
- TNK1 (tyrosine kinase non receptor 1): 1.3% of control activity at 10uM
- NEK11 (NIMA related kinase 11): 0.2% of control activity at 10uM
- PAK4 (p21 (RAC1) activated kinase 4): 15.0% of control activity at 10uM
- LIMK2 (LIM domain kinase 2): 0.0% of control activity at 10uM
- PRKD2 (protein kinase D2): 1.0% of control activity at 10uM
- CIT (citron rho-interacting serine/threonine kinase): 0.8% of control activity at 10uM
- CAMK1D (calcium/calmodulin dependent protein kinase ID): 1.6% of control activity at 10uM
- DYRK1B (dual specificity tyrosine phosphorylation regulated kinase 1B): 14.0% of control activity at 10uM
- FRK (fyn related Src family tyrosine kinase): 4.6% of control activity at 10uM
- JAK2 (Janus kinase 2): 13.0% of control activity at 10uM
- TAOK2 (TAO kinase 2): 9.6% of control activity at 10uM
- TIE1 (tyrosine kinase with immunoglobulin like and EGF like domains 1): 12.0% of control activity at 10uM
- MET (MET proto-oncogene, receptor tyrosine kinase): 7.4% of control activity at 10uM; 13.0% of control activity at 10uM
- MAP2K4 (mitogen-activated protein kinase kinase 4): 1.4% of control activity at 10uM
- PRKD1 (protein kinase D1): 2.0% of control activity at 10uM
